# Extramedullary Plasmacytoma

Organism: Homo sapiens
Source: Enrichr library DisGeNET
Set type: genes associated with a disease
Resource: https://www.disgenet.org

Genes (12):
NCAM1 NOTCH3 PECAM1 CDKN2A ENG FN1 ANGPT1 SPARC IL6 TEK PRM3 TP53
